dystonia 33
Xenopus laevis, Alliance of Genome Resources disease annotations

A dystonia characterized by a neurologic disorder with onset of focal or generalized dystonia in the first decades of life (from early childhood to adolescence) that has material basis in heterozygous mutation in the EIF2AK2 gene on chromosome 2p22.

Identifier: DOID:0060940
Synonyms: DYT33
Parent terms: is a autosomal dominant disease; is a autosomal recessive disease; is a dystonia
Evidence codes: IEA electronic annotation

Associated genes (1):
- eif2ak2.L (eukaryotic translation initiation factor 2 alpha kinase 2 L homeolog): implicated via orthology, IEA based on EIF2AK2 (Hsa)
